microRNA set: COMMD3-BMI1
Species: Homo sapiens
Database: miEAA, NPInter mature

microRNAs (3):
hsa-miR-218-1-3p, hsa-miR-219a-2-3p, hsa-miR-330-3p
